# ELF2

Organism: Homo sapiens
Source: miEAA, miRTarBase mature

microRNAs (11):
- hsa-miR-106b-3p
- hsa-miR-1277-5p
- hsa-miR-190a-3p
- hsa-miR-297
- hsa-miR-3163
- hsa-miR-3924
- hsa-miR-409-3p
- hsa-miR-410-3p
- hsa-miR-4668-3p
- hsa-miR-5011-5p
- hsa-miR-567
